Set: prepl
Organism: Homo sapiens
Source: Harmonizome dataset GeneRIF Biological Term Annotations
Set type: biological term
Association: gene-biological term associations from literature-supported statements describing functions of genes
Measurement: association by literature curation
prolyl endopeptidase-like. The protein encoded by this gene belongs to the prolyl oligopeptidase subfamily of serine peptidases. Mutations in this gene have been associated with hypotonia-cystinuria syndrome, also known as the 2p21 deletion syndrome. Several alternatively spliced transcript variants encoding either the same or different isoforms have been described for this gene.[provided by RefSeq, Jan 2010] (NCBI Entrez Gene Database, 9581)

Genes (2):
- PREPL (prolyl endopeptidase like)
- SLC3A1 (solute carrier family 3 member 1)
